protein deubiquitination
Homo sapiens, Gene Ontology annotations

The removal of one or more ubiquitin groups from a protein.

Identifier: GO:0016579
Synonyms: deubiquitination; protein deubiquitinylation; protein deubiquitylation
Parent terms: is a protein modification by small protein removal
Child terms with annotated genes: monoubiquitinated protein deubiquitination (9); protein K29-linked deubiquitination (4); protein K11-linked deubiquitination (11); protein K6-linked deubiquitination (3); protein K63-linked deubiquitination (27); protein K48-linked deubiquitination (26); protein deubiquitination involved in ubiquitin-dependent protein catabolic process (8); protein linear deubiquitination (3); protein K27-linked deubiquitination (4); protein K33-linked deubiquitination (4)
Aspect: biological process
Evidence codes: IDA direct assay; IEA electronic annotation; IMP mutant phenotype; ISS sequence or structural similarity; NAS non-traceable author statement; TAS traceable author statement

Genes annotated directly (51):
- USP46 (ubiquitin specific peptidase 46): involved in, IDA PMID:19075014; IEA
- USP11 (ubiquitin specific peptidase 11): involved in, IDA PMID:15314155; TAS; IEA
- USP45 (ubiquitin specific peptidase 45): acts upstream of or within, IMP PMID:25538220 | involved in, IEA
- USP42 (ubiquitin specific peptidase 42): involved in, TAS; IEA; ISS
- USP6 (ubiquitin specific peptidase 6): involved in, IDA PMID:16127172; IEA
- ZRANB1 (zinc finger RANBP2-type containing 1): involved in, IDA PMID:33637724; IEA
- CYLD (CYLD lysine 63 deubiquitinase): involved in, IDA PMID:29291351; TAS; IEA
- OTUB2 (OTU deubiquitinase, ubiquitin aldehyde binding 2): involved in, IMP PMID:15258613; IEA
- OTUD6B (OTU deubiquitinase 6B): involved in, IDA PMID:21267069; IMP PMID:27864334; IEA
- OTUB1 (OTU deubiquitinase, ubiquitin aldehyde binding 1): involved in, IDA (has input RPTOR) PMID:35927303; IEA
- USP36 (ubiquitin specific peptidase 36): involved in, IDA PMID:19208757; IDA PMID:25775507; IMP PMID:27445338; IEA
- VCPIP1 (valosin containing protein interacting protein 1): involved in, IDA PMID:32649882
- OTUD5 (OTU deubiquitinase 5): acts upstream of or within, IDA PMID:22245969 | involved in, TAS; IEA
- USP22 (ubiquitin specific peptidase 22): involved in, IDA PMID:16378762; IEA
- JOSD2 (Josephin domain containing 2): involved in, IDA PMID:21118805; TAS; IEA
- USP9X (ubiquitin specific peptidase 9 X-linked): involved in, IDA PMID:19135894; TAS; IEA; ISS
- USP8 (ubiquitin specific peptidase 8): acts upstream of or within, IMP PMID:18388320 | involved in, IMP PMID:27302062; IEA
- STAMBP (STAM binding protein): acts upstream of or within, IMP PMID:18388320 | involved in, IEA
- USP33 (ubiquitin specific peptidase 33): involved in, IDA PMID:11739384; IDA PMID:19363159; IDA PMID:19424180; IDA PMID:23486064; 2 more
- USP30 (ubiquitin specific peptidase 30): involved in, IDA PMID:24896179; TAS; IEA
- TNFAIP3 (TNF alpha induced protein 3): involved in, TAS PMID:20392859; TAS; IEA
- USP32 (ubiquitin specific peptidase 32): involved in, TAS PMID:20549504; IEA
- UCHL5 (ubiquitin C-terminal hydrolase L5): involved in, IDA PMID:18922472; IEA
- UCHL1 (ubiquitin C-terminal hydrolase L1): involved in, IDA PMID:9521656; TAS
- USP10 (ubiquitin specific peptidase 10): involved in, IMP PMID:19398555; IDA PMID:20096447; IMP PMID:24845384; IMP PMID:25861989; 4 more
- USP19 (ubiquitin specific peptidase 19): involved in, IMP PMID:24356957; TAS; IEA; ISS
- USP1 (ubiquitin specific peptidase 1): involved in, IDA PMID:18082604; IEA
- USP28 (ubiquitin specific peptidase 28): involved in, IDA PMID:16901786; IDA PMID:17558397; IDA PMID:18662541; TAS; 1 more
- ZC3H12A (zinc finger CCCH-type containing 12A): involved in, IDA PMID:24048733
- USP2 (ubiquitin specific peptidase 2): involved in, IDA PMID:19838211; IDA PMID:19917254; TAS; IEA
- USP12 (ubiquitin specific peptidase 12): involved in, IDA PMID:19075014; IDA PMID:24145035; IEA
- USP18 (ubiquitin specific peptidase 18): involved in, IDA (part of negative regulation of ferroptosis) PMID:30404837; TAS; IEA
- BAP1 (BRCA1 associated deubiquitinase 1): involved in, IDA PMID:18757409; IDA PMID:19815555; TAS
- G3BP1 (G3BP stress granule assembly factor 1): involved in, IDA PMID:34469731
- USP44 (ubiquitin specific peptidase 44): involved in, IDA PMID:17443180; IDA PMID:20402667; TAS; IEA
- G3BP2 (G3BP stress granule assembly factor 2): involved in, NAS PMID:34469731
- USP25 (ubiquitin specific peptidase 25): involved in, IDA (has input CD3G; part of negative regulation of ERAD pathway) PMID:22590560; TAS; IEA
- UCHL3 (ubiquitin C-terminal hydrolase L3): involved in, IDA PMID:19047059; IDA PMID:9521656; TAS; IEA
- USP20 (ubiquitin specific peptidase 20): involved in, IDA PMID:19424180; TAS; IEA
- ATXN3L (ataxin 3 like): involved in, IDA PMID:21118805; TAS; IEA
- OTUD3 (OTU deubiquitinase 3): involved in, IDA PMID:32011234; TAS; IEA
- USP17L2 (ubiquitin specific peptidase 17 like family member 2): involved in, IDA PMID:20228808; TAS; IEA
- USP9Y (ubiquitin specific peptidase 9 Y-linked): involved in, IEA; ISS
- USP37 (ubiquitin specific peptidase 37): involved in, IMP PMID:27296872; TAS; IEA
- USP21 (ubiquitin specific peptidase 21): involved in, IDA PMID:32011234; TAS; IEA
- USP7 (ubiquitin specific peptidase 7): involved in, IMP PMID:11923872; IDA PMID:16964248; IMP (has input UniProtKB:Q9WV66) PMID:18410486; IDA PMID:21258371; 6 more
- USP49 (ubiquitin specific peptidase 49): involved in, IDA (part of negative regulation of phosphatidylinositol 3-kinase/protein kinase B signal transduction) PMID:28363942; TAS; IEA
- USP27X (ubiquitin specific peptidase 27 X-linked): involved in, IEA; ISS
- USP15 (ubiquitin specific peptidase 15): involved in, IDA PMID:16005295; IDA PMID:27368102; IDA PMID:32101751; IDA PMID:33093067; 2 more
- USP4 (ubiquitin specific peptidase 4): involved in, IDA PMID:16316627; IDA PMID:16339847; IDA PMID:16472766; IMP PMID:20595234; 2 more
- USP50 (ubiquitin specific peptidase 50): acts upstream of or within, IDA PMID:28094437 | involved in, IEA

Genes annotated directly: involved in, IEA (36):
OTUD1, OTUD6A, USP14, USP17L1, USP17L10, USP17L11, USP17L12, USP17L13, USP17L15, USP17L17, USP17L18, USP17L19, USP17L20, USP17L21, USP17L22, USP17L23, USP17L24, USP17L3, USP17L4, USP17L5, USP17L6P, USP17L7, USP17L8, USP26, USP29,
USP3, USP31, USP35, USP38, USP39, USP40, USP43, USP48, USP51, USP53, USP54

Genes annotated directly: involved in, TAS (7):
- BRCC3 (BRCA1/BRCA2-containing complex subunit 3)
- CDK1 (cyclin dependent kinase 1)
- OTUD7A (OTU deubiquitinase 7A)
- OTUD7B (OTU deubiquitinase 7B)
- PRKN (parkin RBR E3 ubiquitin protein ligase)
- PSMD14 (proteasome 26S subunit, non-ATPase 14)
- SENP8 (SUMO peptidase family member, NEDD8 specific)

Genes annotated directly: involved in, TAS; IEA (9):
- ATXN3 (ataxin 3)
- JOSD1 (Josephin domain containing 1)
- STAMBPL1 (STAM binding protein like 1)
- USP13 (ubiquitin specific peptidase 13)
- USP16 (ubiquitin specific peptidase 16)
- USP24 (ubiquitin specific peptidase 24)
- USP34 (ubiquitin specific peptidase 34)
- USP47 (ubiquitin specific peptidase 47)
- USP5 (ubiquitin specific peptidase 5)

Shown not to apply (1):
- OTULINL (OTU deubiquitinase with linear linkage specificity like): involved in, IDA PMID:31056421

Complexes and other annotated entities (2):
- G3BP2-USP10, deubiquitinase complex: involved in, NAS PMID:34469731
- G3BP1-USP10, deubiquitinase complex: involved in, IDA PMID:34469731

Further genes annotated to more specific terms (10):
- ABRAXAS2 (abraxas 2, BRISC complex subunit)
- BABAM2 (BRISC and BRCA1 A complex member 2)
- MINDY3 (MINDY lysine 48 deubiquitinase 3)
- MINDY4 (MINDY lysine 48 deubiquitinase 4)
- MINDY4B (MINDY family member 4B)
- OTUD4 (OTU deubiquitinase 4)
- OTULIN (OTU deubiquitinase with linear linkage specificity)
- SHMT2 (serine hydroxymethyltransferase 2)
- SPATA2 (spermatogenesis associated 2)
- YOD1 (YOD1 deubiquitinase)
